# GTP binding

Organism: Homo sapiens
Source: Harmonizome dataset GO Molecular Function Annotations 2023
Set type: molecular function
Association: gene-molecular function associations from curated gene annotations
Measurement: association by literature curation

Interacting selectively and non-covalently with GTP, guanosine triphosphate. (Gene Ontology, GO_0005525)

Genes (202):
NRAS, MX2, IFT27, TUBA4B, RAP2A, RHOQ, ARF6, TSR1, RABL6, EIF2B2, RRAD, SCG5, LSG1, ANXA6, RAC3, RAB28, SEPTIN12, DNM2, RAB13, RHOV, ADSS2, ADSS1, RHOT2, ARF3, RANBP17,
GNL2, ATL2, RAP1B, ARF1, RASEF, RAB5A, RAB33A, RRAS2, RAB4B, RAC1, LOC107984156, MMAA, RHOC, RND3, GBP2, ARL5B, TUBD1, RAB27B, RHOG, TUBB1, SEPTIN6, REM2, RHOB, RAP2C, TUBB8B,
GNL1, RABL3, RAB8A, TUBA4A, RAB37, ARL5A, HRAS, SEPTIN4, ARL17A, RAB11A, RAB6A, TGM2, INSR, ATL3, GBP7, RHOBTB1, MTG2, RALA, TUBB4B, RAB9A, TUBB6, RND1, RAB42, RAB21, DIRAS2,
RNF112, ARFIP2, ARL8B, GLUD2, TUBB3, ARHGEF5, CDC42, ARL8A, ARF5, RAB38, RAB2B, DRG1, GLUD1, TUBA1B, ARF4, MRAS, NME1, GBP3, TUBAL3, RHEBP1, MFHAS1, TUBA3D, RAB33B, ARL1, GNA14,
ARL2, THG1L, GNAQ, AGAP2, RAB25, RAP1A, RAB1B, RIT2, GBP4, GIMAP7, GNA11, RAP1BL, RIGI, TUBA8, LRRK2, RHOF, GCH1, RHOD, ARL6, EEF1A1, TUBA3C, TUBB4A, RRAGD, TUBA1A, RIT1,
GBP5, RAB27A, GNL3, RAB10, ATL1, RAN, RHOA, PCK1, RERG, RRAS, SRP54, DIRAS3, GTPBP4, GNA15, RAB32, NMUR2, BMS1, PIP4K2B, RAB35, DRG2, RAB31, RAB39B, DIRAS1, ARL11, RAC2,
RRAGB, GEM, RHOBTB2, LANCL2, GNAT2, RAB14, TUBA1C, RHOH, NOA1, GNAT1, TUBA3E, RAB26, ARL4D, ARL14, TUBB8, ARL4C, RHOU, REM1, RHEBL1, TUBG2, RRAGA, RAB39A, RAB11B, GNAI1, RHOT1,
RAP2B, RRAGC, ERAS, TUBB2A, ARL5C, SEPHS1, KRAS, ARL4A, RAB29, RND2, GBP6, RAB22A, RAB4A, RAB2A, TUBG1, GTPBP10, TUBE1, ARL3, DYNC1LI1, ARFRP1, TUBB2B, RALB, RHOJ, TRIM23, GBP1,
RAB7A, RASL12

Link: http://amigo.geneontology.org/amigo/term/GO:0005525
